Organism: Homo sapiens
Source: miEAA, GO Annotations indirect mature

microRNAs (7):
hsa-miR-155-5p, hsa-miR-16-5p, hsa-miR-17-5p, hsa-miR-183-5p, hsa-miR-23a-3p, hsa-miR-26b-5p, hsa-miR-615-3p

microRNA set: asparagine biosynthetic process (GO:0006529)
